Organism: Rattus norvegicus
Source: Rat Genome Database disease ontology annotations
Evidence codes: ISO sequence orthology

Genes annotated directly (1):
- Zfhx3 (zinc finger homeobox 3): ISO from OMIM

Disease: spinocerebellar ataxia 4
An autosomal dominant cerebellar ataxia that is characterized by progressive ataxia, dysarthria and peripheral neuropathy that has material basis in heterozygous trinucleotide repeat expansion (GGCn) in the ZFHX3 gene on chromosome 16q22.
Identifier: DOID:0050957
Synonyms: SCA4; spinocerebellar ataxia, autosomal dominant, with sensory axonal neuropathy; spinocerebellar ataxia type 4
Parent terms: is a autosomal dominant cerebellar ataxia
